Disease: nephrotoxicity
Species: Mus musculus
Database: Rat Genome Database disease ontology annotations
Description: This is toxicity that causes injury to the kidney or damages its function. It is a poisonous effect of some substances, both toxic chemicals and medications.
Identifier: DOID:9006956
Synonyms: kidney toxicity; renal toxicity
Parent terms: is a kidney disease; is a Pathologic Processes; is a Drug-Related Side Effects and Adverse Reactions
Evidence codes: IEP expression pattern; ISO sequence orthology

Genes annotated directly (22):
- Ahr (aryl-hydrocarbon receptor): ameliorates, ISO PMID:32112355
- Alox5 (arachidonate 5-lipoxygenase): ISO PMID:28502039
- Alox5ap (arachidonate 5-lipoxygenase activating protein): ISO PMID:28502039
- Cacna1g (calcium channel, voltage-dependent, T type, alpha 1G subunit): treatment, ISO PMID:37244046
- Cacna1s (calcium channel, voltage-dependent, L type, alpha 1S subunit): treatment, ISO PMID:37244046
- Camk2a (calcium/calmodulin-dependent protein kinase II alpha): treatment, ISO PMID:37244046
- Cyp24a1 (cytochrome P450, family 24, subfamily a, polypeptide 1): treatment, ISO PMID:37244046
- Cyp27b1 (cytochrome P450, family 27, subfamily b, polypeptide 1): treatment, ISO PMID:37244046
- Gatm (glycine amidinotransferase (L-arginine:glycine amidinotransferase)): ISO PMID:15462098; ISO PMID:19664912
- Gc (vitamin D binding protein): treatment, ISO PMID:37244046
- Gpx3 (glutathione peroxidase 3): treatment, ISO PMID:22115772; ISO PMID:23662110; ISO PMID:27412471
- Havcr1 (hepatitis A virus cellular receptor 1): treatment, ISO PMID:37244046
- Itpr1 (inositol 1,4,5-trisphosphate receptor 1): treatment, ISO PMID:37244046
- Ltc4s (leukotriene C4 synthase): ISO PMID:28502039
- Mir494 (microRNA 494): IEP PMID:25854542
- Nos2 (nitric oxide synthase 2, inducible): treatment, ISO PMID:37244046
- Ryr1 (ryanodine receptor 1, skeletal muscle): treatment, ISO PMID:37244046
- S100a1 (S100 calcium binding protein A1): treatment, ISO PMID:37244046
- S100b (S100 protein, beta polypeptide, neural): treatment, ISO PMID:37244046
- Tgfb1 (transforming growth factor, beta 1): treatment, ISO PMID:37244046
- Trpa1 (transient receptor potential cation channel, subfamily A, member 1): ISO PMID:40780049
- Vdr (vitamin D (1,25-dihydroxyvitamin D3) receptor): treatment, ISO PMID:37244046
